Organism: Homo sapiens
Source: Harmonizome dataset DisGeNET Gene-Phenotype Associations
Set type: phenotype
Association: gene-phenotype associations curated from genetic association studies
Measurement: genetic association by data aggregation from genome-wide association and other genetic association studies

Genes (11):
CYP2D7, EGLN3, HDAC9, HUNK, LRRC4C, LYZL4, MAP3K9, PDE1C, PRKCZ, WWOX, ZFP90

Gene set: Reasoning
Thinking that is coherent and logical. (Experimental Factor Ontology, EFO_0004350)
Link: https://www.disgenet.org/browser/0/1/0/C0684328
